Organism: Homo sapiens
Source: Harmonizome dataset CCLE Cell Line Gene Expression Profiles
Set type: cell line
Association: gene-cell line associations by differential expression of gene across cell lines
Measurement: gene expression by microarray

High expression (149):
- NLGN4Y (neuroligin 4 Y-linked)
- IFNA8 (interferon alpha 8)
- HOXC12 (homeobox C12)
- ATP6V1G3 (ATPase H+ transporting V1 subunit G3)
- OPN1SW (opsin 1, short wave sensitive)
- NBPF3 (NBPF member 3)
- SLIT2-IT1 (SLIT2 intronic transcript 1)
- ZZZ3 (zinc finger ZZ-type containing 3)
- MYRIP (myosin VIIA and Rab interacting protein)
- ZNF426 (zinc finger protein 426)
- LOC100132356 (uncharacterized LOC100132356)
- TMEM200B (transmembrane protein 200B)
- COL3A1 (collagen type III alpha 1 chain)
- GNPDA2 (glucosamine-6-phosphate deaminase 2)
- ZNF271P (zinc finger protein 271, pseudogene)
- ZSCAN30 (zinc finger and SCAN domain containing 30)
- POSTN (periostin)
- RIOK3 (RIO kinase 3)
- ABCC9 (ATP binding cassette subfamily C member 9)
- CCDC71L (coiled-coil domain containing 71 like)
- TUBG2 (tubulin gamma 2)
- CITED2 (Cbp/p300 interacting transactivator with ED-rich tail 2)
- GPBP1 (GC-rich promoter binding protein 1)
- EVC2 (EvC ciliary complex subunit 2)
- ZNF287 (zinc finger protein 287)
- SLIT2 (slit guidance ligand 2)
- PLSCR4 (phospholipid scramblase 4)
- ROBO4 (roundabout guidance receptor 4)
- HOXC6 (homeobox C6)
- RECQL (RecQ like helicase)
- RMC1 (regulator of MON1-CCZ1)
- CDH9 (cadherin 9)
- SPEF2 (sperm flagellar and cilia associated 2)
- UEVLD (UEV and lactate/malate dehyrogenase domains)
- ANGPTL2 (angiopoietin like 2)
- LHX9 (LIM homeobox 9)
- ZNF44 (zinc finger protein 44)
- TRIM23 (tripartite motif containing 23)
- GALNT15 (polypeptide N-acetylgalactosaminyltransferase 15)
- BTBD6 (BTB domain containing 6)
- SERPINB7 (serpin family B member 7)
- MS4A12 (membrane spanning 4-domains A12)
- GNA14 (G protein subunit alpha 14)
- GRIK1-AS2 (GRIK1 antisense RNA 2)
- COPB1 (coat protein complex I subunit beta 1)
- CCL7 (C-C motif chemokine ligand 7)
- TRAV27 (T cell receptor alpha variable 27)
- ALKBH3 (alkB homolog 3, alpha-ketoglutarate dependent dioxygenase)
- DPT (dermatopontin)
- ACP2 (acid phosphatase 2, lysosomal)
- SPINT3 (serine peptidase inhibitor, Kunitz type 3)
- C18ORF21
- NFIC (nuclear factor I C)
- MAP3K3 (mitogen-activated protein kinase kinase kinase 3)
- ZNF300P1 (zinc finger protein 300 pseudogene 1)
- UGGT2 (UDP-glucose glycoprotein glucosyltransferase 2)
- HAS1 (hyaluronan synthase 1)
- IL7R (interleukin 7 receptor)
- DNM1L (dynamin 1L)
- TSHZ3 (teashirt zinc finger homeobox 3)
- MKX (mohawk homeobox)
- DEPDC7 (DEP domain containing 7)
- MLLT1 (MLLT1 super elongation complex subunit)
- EPS8 (EGFR pathway substrate 8, signaling adaptor)
- USP33 (ubiquitin specific peptidase 33)
- SLITRK3 (SLIT and NTRK like family member 3)
- FRMPD4 (FERM and PDZ domain containing 4)
- MRFAP1 (Morf4 family associated protein 1)
- GLB1L (galactosidase beta 1 like)
- WNT2 (Wnt family member 2)
- MMP3 (matrix metallopeptidase 3)
- AK5 (adenylate kinase 5)
- C1orf52 (chromosome 1 open reading frame 52)
- KANK2 (KN motif and ankyrin repeat domains 2)
- HOTAIR (HOX transcript antisense RNA)
- NDEL1 (nudE neurodevelopment protein 1 like 1)
- CCDC102B (coiled-coil domain containing 102B)
- ODAD2 (outer dynein arm docking complex subunit 2)
- BOD1L1 (biorientation of chromosomes in cell division 1 like 1)
- BEND6 (BEN domain containing 6)
- RNF4 (ring finger protein 4)
- ITGA11 (integrin subunit alpha 11)
- THAP10 (THAP domain containing 10)
- EXT2 (exostosin glycosyltransferase 2)
- AFAP1 (actin filament associated protein 1)
- GUSBP5 (GUSB pseudogene 5)
- BACH1 (BTB domain and CNC homolog 1)
- ZNF70 (zinc finger protein 70)
- TPRKB (TP53RK binding protein)
- KLF14 (KLF transcription factor 14)
- ERCC8 (ERCC excision repair 8, CSA ubiquitin ligase complex subunit)
- LUM (lumican)
- NEXN-AS1 (NEXN antisense RNA 1)
- AZI2 (5-azacytidine induced 2)
- COL15A1 (collagen type XV alpha 1 chain)
- FAM225A (family with sequence similarity 225 member A)
- PTX3 (pentraxin 3)
- SYDE1 (synapse defective Rho GTPase activating protein 1)
- DPP8 (dipeptidyl peptidase 8)
- PLPPR2 (phospholipid phosphatase related 2)
- ATP2B1 (ATPase plasma membrane Ca2+ transporting 1)
- LINC02693 (long independently transcribed non-coding RNA 2693)
- STRAP (serine/threonine kinase receptor associated protein)
- HOXC4 (homeobox C4)
- SLITRK4 (SLIT and NTRK like family member 4)
- C3orf80 (chromosome 3 open reading frame 80)
- EBF2 (EBF transcription factor 2)
- SS18 (SS18 subunit of BAF chromatin remodeling complex)
- CPA3 (carboxypeptidase A3)
- IL33 (interleukin 33)
- CDH2 (cadherin 2)
- DKK2 (dickkopf Wnt signaling pathway inhibitor 2)
- ARHGAP28 (Rho GTPase activating protein 28)
- ZBED11 (zinc finger BED-type containing 11)
- LRRC2 (leucine rich repeat containing 2)
- ZNF311 (zinc finger protein 311)
- SFRP4 (secreted frizzled related protein 4)
- TNS2 (tensin 2)
- KCNJ8 (potassium inwardly rectifying channel subfamily J member 8)
- SERP2 (stress associated endoplasmic reticulum protein family member 2)
- NELFE (negative elongation factor complex member E)
- GID4 (GID complex subunit 4 homolog)
- MEDAG (mesenteric estrogen dependent adipogenesis)
- DAB2 (DAB adaptor protein 2)
- MCOLN1 (mucolipin TRP cation channel 1)
- ELL2 (elongation factor for RNA polymerase II 2)
- NTRK3 (neurotrophic receptor tyrosine kinase 3)
- H3C4 (H3 clustered histone 4)
- KIF23 (kinesin family member 23)
- TRAPPC8 (trafficking protein particle complex subunit 8)
- IL6ST (interleukin 6 cytokine family signal transducer)
- FIBIN (fin bud initiation factor homolog)
- NEK7 (NIMA related kinase 7)
- HOXC9 (homeobox C9)
- HARBI1 (harbinger transposase derived 1)
- KRTAP2-1 (keratin associated protein 2-1)
- KLHL5 (kelch like family member 5)
- HAND2-AS1 (HAND2 antisense RNA 1)
- KLF2 (KLF transcription factor 2)
- PRLR (prolactin receptor)
- KLHL42 (kelch like family member 42)
- CRABP2 (cellular retinoic acid binding protein 2)
- PDGFRB (platelet derived growth factor receptor beta)
- CAPSL (calcyphosine like)
- ABCA9 (ATP binding cassette subfamily A member 9)
- ZBTB35 (zinc finger and BTB domain containing 35)
- PRKD1 (protein kinase D1)
- GOLT1B (golgi transport 1B)
- DGKI (diacylglycerol kinase iota)

Low expression (390):
LMBR1, PM20D1, OIT3, TGM6, OOSP2, ASB7, SLC18A2, TMPRSS11B, C1orf35, NRG4, PAK5, KRT35, LINC01465, YWHAZ, DARS1, TRIM31, TRAV8-6, RHPN1, TRIM51, PRR18, TEX13B, DGCR5, NNAT, PPP1R2C, PMS2P1,
ELAVL3, CSNK2A1, UMODL1-AS1, LHX3, GMNC, FSIP2, NTPCR, SHANK1, OMA1, LOC441601, ALOX12P2, KIR3DL2, PRR30, SLITRK2, LOC253573, CEACAM8, LINC00479, GNMT, PIGF, SRSF9, LPAR4, PGBD4, CD209, SRRM4, NXPE4,
ACO2, TRPC5, TBX6, FBXO16, HADHA, LOC388882, FBP2, SYT9, KDF1, TSN, PPTC7, PPP2R5A, COLEC11, DDX41, MKRN7P, FPR3, ZNF717, CD33, SCT, RAB10, SLC30A2, SLC16A11, FABP6, PPP1R1B, LOC100505515,
FLJ35816, USH1C, SLN, LRFN1, CAPN10, CCL4, TATDN3, EFCC1, ERMP1, LIMK1, FRMPD1, LOC653739, KCNA10, EPCIP, C10orf62, TSSK4, PBOV1, PAX9, COL26A1, MTFP1, ARF1, LAMB2P1, NHEG1, NKD1, ELK4,
C11orf65, R3HDM1, PGAP2, GIGYF2, DRP2, SPNS2, RNF133, SELENOI, LOC100506457, PPP1R21, DAOA-AS1, COA1, CCDC134, DPEP3, CHMP2A, PREPL, PTPRT, KNDC1, CYP4F2, KAAG1, NUCLEOLIN, DNAJB8-AS1, COX7A2L, FLNB-AS1, TMEM40,
TRAPPC12, NEU3, POF1B, OR10H2, MCRIP2, ARMC10, FOXI1, HAVCR2, ALDH3B2, SF3B6, ITGB7, RASSF3, LOC646268, LYZ, DNAH3, MASP2, SLC60A2, CD5, KLHL1, PIK3AP1, SEMA6B, DDC, GIMAP1, PRKG2, PRPF6,
HPD, HPCAL4, OR7C2, DEFA4, EMC10, CCDC78, HPN, NAPSB, MCAT, KLK4, PYCR2, NR6A1, OLIG2, LOC100128164, RNF141, SFXN4, NETO2, IGLON5, SLC29A1, TBXAS1, LOC100505564, ADH1C, PSKH2, TMEM18, FLT3,
PGAM5, UBR5, TNNI2, SYT2, RLN1, CYP4F12, SLC39A9, CCDC13, TNFSF8, WFIKKN2, ACKR5, IL19, UQCR10, AFMID, VPS36, ASB12, SIRAL2, HSF4, FAM135B, OR51I1, PCBP1-AS1, GABRA2, HOXB-AS3, SELENOO, SPMIP3,
INTS8, MAX, MRPL55, MAGEC2, SMPDL3B, MYL11, LAMTOR4, MIR4500HG, CDH15, MAPK8IP2, GNAT1, ACTL7B, DIS3L2, LOC100506526, RALYL, KIAA0319, ALOX15, TRIM54, TMEM252, PUM2, GRM5, LOC100505711, CCNT2, ADGRV1, E2F5,
WWC2-AS2, DUSP28, CELA2B, LOC100507389, CLCA4, DNPEP, IL37, DPYSL5, DHODH, CTNNA3, CACNA1B, EIPR1, B3GALNT2, CD84, FYB2, LOC643923, OR5L2, CALY, NME8, SFT2D2, ASXL2, GRIK4, ATL2, KIR2DL3, SLC6A13,
FGF11, CCL19, OST4, LPO, LOC100130502, PCDHA3, LOC285768, NOP9, OPTC, METTL21A, FBXO28, MYL1, RIPK3, EML4, SPP2, TLCD3B, LINC02905, CYB5R5, ADGRG3, PRDX3, HCG22, DNAAF6, UPK1B, BORCS5, SBSN,
FGGY, DHX57, SNRPF, RPL30, CLEC4GP1, CNTNAP2, VMA22, VPREB1, ASPNAT, GPD1L, IGHV3-73, TLR10, LOC100506790, ADAM5, CD46, CDH7, CHRNB4, CLYBL, NSUN3, MEIOB, LINC00494, PLA2G10, MLEC, NR2E3, TRIM28,
MUC4, NOX1, GJA8, COMTD1, PPP1R7, RGS14, PDZD7, PSD4, MORN5, FCRL3, HTR3A, GLYAT, MRPL44, GTPBP1, ADAMTS12, NSG2, GNRHR, RRM2B, TTLL6, ADM2, GPR135, MED6, NDUFB1, RORC, EARS2,
IARS2, EWSR1, PCP4, OSGIN2, NOP10, YIPF1, THUMPD2, SLX9, SOS1, LOC100128239, PYHIN1, SLC46A2, MIF, PGGHG, A1BG-AS1, FOLR1, PCDHAC2, NUP50, F12, DNAH2, EXOC2, KLHL12, COX14, THSD7A, ANKRD60,
BARX1, ASIC4, LCE1B, ZNF584, HK3, TTLL12, UBE3C, SLC17A7, FOXN2, LOC100268168, LOC286083, PNLDC1, OR1I1, HESX1, TAGLN3, SCARB1, GSR, TMEM61, DDRGK1, ARFGEF1, ABO, THAP4, TIMM9, ITPA, PEX2,
UBE2I, ALDH9A1, LOC643201, PTCRA, SLC6A5, CMA1, LOC283038, IL2RG, FLJ22184, TRIM11, SH3GLB2, RNF151, GTSF1L, SLC10A1, BARHL1

Set: HS729
disease: rhabdomyosarcoma (Cell Line Ontology, CLO_0004076)
